# UDP-N-acetylglucosamine transmembrane transporter activity (GO:0005462)

Organism: Homo sapiens
Source: miEAA, GO Annotations indirect mature

microRNAs (66):
- hsa-miR-1273c
- hsa-miR-129-5p
- hsa-miR-1292-3p
- hsa-miR-1295b-3p
- hsa-miR-1304-3p
- hsa-miR-130b-3p
- hsa-miR-141-3p
- hsa-miR-181a-5p
- hsa-miR-182-3p
- hsa-miR-186-3p
- hsa-miR-192-5p
- hsa-miR-193b-3p
- hsa-miR-19b-3p
- hsa-miR-200a-3p
- hsa-miR-215-3p
- hsa-miR-215-5p
- hsa-miR-26a-5p
- hsa-miR-26b-5p
- hsa-miR-3123
- hsa-miR-3159
- hsa-miR-329-3p
- hsa-miR-34b-3p
- hsa-miR-3529-3p
- hsa-miR-3614-5p
- hsa-miR-362-3p
- hsa-miR-3664-5p
- hsa-miR-375-3p
- hsa-miR-383-3p
- hsa-miR-3929
- hsa-miR-3941
- hsa-miR-4478
- hsa-miR-451b
- hsa-miR-4639-3p
- hsa-miR-4796-5p
- hsa-miR-485-5p
- hsa-miR-5007-5p
- hsa-miR-500b-3p
- hsa-miR-508-5p
- hsa-miR-548ae-3p
- hsa-miR-548ah-3p
- hsa-miR-548aj-3p
- hsa-miR-548am-3p
- hsa-miR-548aq-3p
- hsa-miR-548av-3p
- hsa-miR-548j-3p
- hsa-miR-548x-3p
- hsa-miR-5690
- hsa-miR-6500-3p
- hsa-miR-6512-3p
- hsa-miR-6720-5p
- hsa-miR-6746-5p
- hsa-miR-6747-3p
- hsa-miR-6771-5p
- hsa-miR-6773-3p
- hsa-miR-6778-3p
- hsa-miR-6794-3p
- hsa-miR-6828-5p
- hsa-miR-6844
- hsa-miR-6849-3p
- hsa-miR-6879-3p
- hsa-miR-6884-5p
- hsa-miR-744-5p
- hsa-miR-766-3p
- hsa-miR-7977
- hsa-miR-8055
- hsa-miR-98-5p
